Organism: Mus musculus
Source: miEAA, miRWalk GO mature

microRNAs (7):
mmu-miR-19b-3p, mmu-miR-24-3p, mmu-miR-340-5p, mmu-miR-223-3p, mmu-miR-146a-5p, mmu-miR-26a-5p, mmu-miR-27b-3p

microRNA set: GO0000983 rna polymerase ii core promoter sequence specific dna binding transcription factor activity
